Organism: Caenorhabditis elegans
Source: WormEnrichr library RNAi Phenotypes WormBase 2018
Set type: genes associated with a phenotype

Genes (14):
mab-31, sma-9, zip-10, egl-27, nhr-25, pop-1, sop-3, tbc-6, mab-20, sin-3, K07A1.10, rba-1, lin-53, mab-21

Gene set: rays fused WBPhenotype:0000297
